microtubule nucleation
Canis lupus familiaris, Gene Ontology annotations

The process in which tubulin alpha-beta heterodimers begin aggregation to form an oligomeric tubulin structure (a microtubule seed). Microtubule nucleation is the initiating step in the formation of a microtubule in the absence of any existing microtubules ('de novo' microtubule formation).

Identifier: GO:0007020
Parent terms: is a microtubule cytoskeleton organization; part of microtubule polymerization
Child terms with annotated genes: microtubule nucleation by microtubule organizing center (3)
Aspect: biological process
Evidence codes: IBA biological aspect of ancestor; IEA electronic annotation; ISS sequence or structural similarity

Genes annotated directly (5):
- CCDC57 (coiled-coil domain containing 57): involved in, IBA; IEA
- CCDC66 (coiled-coil domain containing 66): involved in, IEA; ISS
- NDEL1 (nudE neurodevelopment protein 1 like 1): involved in, IBA; IEA
- NEDD1 (NEDD1 gamma-tubulin ring complex targeting factor): involved in, IBA; IEA
- PCNT (pericentrin): involved in, IBA

Genes annotated directly: involved in, IEA; IBA (6):
TUBGCP6, TUBG1, TUBGCP4, TUBGCP5, TUBGCP2, TUBG2

Genes annotated directly: involved in, IEA (8):
SLAIN1 SSNA1 SLAIN2 TPX2 NDE1 A0A8I3P4P5 TUBGCP3 HAUS2

Further genes annotated to more specific terms (3):
- SEH1L (SEH1 like nucleoporin)
- NIN (ninein)
- MZT1 (mitotic spindle organizing protein 1)
